# Furosemide

Organism: Homo sapiens
Source: Harmonizome dataset CTD Gene-Chemical Interactions
Set type: chemical
Association: gene-chemical associations by manual literature curation
Measurement: association by literature curation

A chlorobenzoic acid that is 4-chlorobenzoic acid substituted by a (furan-2-ylmethyl)amino and a sulfamoyl group at position 2 and 5 respectively. It is a diuretic used in the treatment of congestive heart failure. (Chemical Entities of Biological Interest Ontology, CHEBI_47426)

Genes (40):
ABCC2, ABCC3, ABCC4, AGT, AKT1, ALB, AQP2, ATP6V1B1, CA2, CALB1, FOS, GABRA4, HSD11B1, IL10, IL6, NFE2L2, NPPA, PTGER4, PTGS1, PTGS2, PTH, REN, S100B, SLC12A1, SLC12A2,
SLC12A5, SLC12A7, SLC22A11, SLC22A6, SLC22A7, SLC22A8, SLC26A4, TGFB1, TNF, TPMT, TRPV5, UGT1A10, UGT1A3, UGT1A7, UGT1A8

Link: http://ctdbase.org/detail.go?type=chem&acc=D005665
